GO term: box H/ACA snoRNA binding
Species: Schizosaccharomyces pombe
Database: Gene Ontology annotations
Description: Binding to a box H/ACA small nucleolar RNA.
Identifier: GO:0034513
Parent terms: is a snoRNA binding
Aspect: molecular function
Evidence codes: IBA biological aspect of ancestor; IC inferred by curator; IEA electronic annotation; IGI genetic interaction; ISO sequence orthology

Genes annotated directly (4):
- gar1 (H/ACA snoRNP pseudouridylase subunit Gar1): enables, IBA
- cbf5 (pseudouridylate synthase Cbf5): enables, IC
- nop10 (snoRNP complex protein): enables, ISO
- nhp2 (box H/ACA snoRNP complex subunit Nhp2): enables, IGI with SGD:S000002367 PMID:10502409; IBA; IEA
